Gene set: 18308945-Table3
Species: Homo sapiens
Database: Harmonizome dataset GeneSigDB Published Gene Signatures
Study: PMID:18308945
Link: http://genesigdb.org/genesigdb/signaturedetail.jsp?signatureId=18308945-Table3
Set type: PubMedID
Association: gene-PubMedID associations by PubMedID of publication reporting gene signature
Measurement: association by data aggregation

Genes (54):
DCX, CTNND2, TNC, SLC1A2, SOX9, SP8, CPE, C3orf70, GAP43, COLGALT2, MAP2, DNER, GAS1, ASCL1, GPM6A, SLC1A3, ADAMTS3, ST6GALNAC5, NCAN, FAT3, MEGF10, GPM6B, FAM107A, NRXN1, SEMA6D,
FABP7, SOX2, LRRN1, AQP4, ZIC1, RFX4, SPARCL1, GRIA2, LRRC3B, EDNRB, MIR9-1HG, FOXG1, SLC10A4, PTN, ITGB8, TUBB2B, DCLK1, ANK2, ETV1, PAX6, ATP1A2, HS6ST2, AMER2, GAD1, PTPRZ1,
SOX11, SALL1, CSPG5, ARX
